Scavenging by Class F Receptors
Homo sapiens, miEAA, miRPathDB Reactome mature

microRNAs (6):
hsa-miR-16-5p hsa-miR-760 hsa-miR-6732-5p hsa-miR-499b-5p hsa-miR-374a-3p hsa-miR-361-5p
